dCMP deaminase activity
Candida albicans SC5314, Gene Ontology annotations

Catalysis of the reaction: dCMP + H2O = dUMP + NH4+.

Identifier: GO:0004132
Parent terms: is a hydrolase activity, acting on carbon-nitrogen (but not peptide) bonds, in cyclic amidines; is a deaminase activity
Aspect: molecular function
Evidence codes: IBA biological aspect of ancestor

Genes annotated directly (1):
- CAALFM_C114310WA (deoxycytidine monophosphate deaminase): enables, IBA
